# positive regulation of keratinocyte proliferation (GO:0010838)

Organism: Mus musculus
Source: miEAA, GO Annotations indirect mature

microRNAs (71):
- mmu-miR-105
- mmu-miR-10a-5p
- mmu-miR-10b-5p
- mmu-miR-1187
- mmu-miR-1191a
- mmu-miR-1198-5p
- mmu-miR-124-3p
- mmu-miR-129-1-3p
- mmu-miR-129-2-3p
- mmu-miR-150-5p
- mmu-miR-155-5p
- mmu-miR-17-5p
- mmu-miR-185-5p
- mmu-miR-186-5p
- mmu-miR-1896
- mmu-miR-1912-3p
- mmu-miR-1943-5p
- mmu-miR-1948-3p
- mmu-miR-1955-5p
- mmu-miR-1971
- mmu-miR-1981-5p
- mmu-miR-203-3p
- mmu-miR-20a-5p
- mmu-miR-24-3p
- mmu-miR-290a-5p
- mmu-miR-291a-3p
- mmu-miR-292a-5p
- mmu-miR-294-3p
- mmu-miR-295-3p
- mmu-miR-297a-5p
- mmu-miR-297b-3p
- mmu-miR-297b-5p
- mmu-miR-297c-5p
- mmu-miR-302a-3p
- mmu-miR-302b-3p
- mmu-miR-302d-3p
- mmu-miR-3061-3p
- mmu-miR-3064-5p
- mmu-miR-3085-3p
- mmu-miR-3090-3p
- mmu-miR-31-5p
- mmu-miR-323-3p
- mmu-miR-339-5p
- mmu-miR-344d-3p
- mmu-miR-344e-3p
- mmu-miR-3473a
- mmu-miR-410-3p
- mmu-miR-466a-3p
- mmu-miR-466a-5p
- mmu-miR-466d-3p
- mmu-miR-466d-5p
- mmu-miR-466e-3p
- mmu-miR-466e-5p
- mmu-miR-466i-5p
- mmu-miR-466k
- mmu-miR-466l-5p
- mmu-miR-466n-3p
- mmu-miR-466p-5p
- mmu-miR-467g
- mmu-miR-504-5p
- mmu-miR-511-3p
- mmu-miR-5127
- mmu-miR-539-5p
- mmu-miR-574-5p
- mmu-miR-669m-3p
- mmu-miR-694
- mmu-miR-706
- mmu-miR-7b-5p
- mmu-miR-882
- mmu-miR-9-5p
- mmu-miR-92a-3p
